# Giant Cell Tumors

Organism: Homo sapiens
Source: DisGeNET, all sources
Class: Neoplastic Process

Score below 0.1, mostly text-mined (76):
- H3-3A (H3.3 histone A)
- H3-3B (H3.3 histone B)
- CSF1 (colony stimulating factor 1)
- TNFSF11 (TNF superfamily member 11)
- TP53 (tumor protein p53)
- IL6 (interleukin 6)
- CCND1 (cyclin D1)
- MKI67 (marker of proliferation Ki-67)
- MMP9 (matrix metallopeptidase 9)
- TGFB1 (transforming growth factor beta 1)
- UCHL1 (ubiquitin C-terminal hydrolase L1)
- TNFRSF11A (TNF receptor superfamily member 11a)
- USP6 (ubiquitin specific peptidase 6)
- QPCT (glutaminyl-peptide cyclotransferase)
- MIB1 (MIB E3 ubiquitin protein ligase 1)
- AKT1 (AKT serine/threonine kinase 1)
- AR (androgen receptor)
- BRAF (B-Raf proto-oncogene, serine/threonine kinase)
- BSG (basigin (Ok blood group))
- CCNA2 (cyclin A2)
- CD36 (CD36 molecule (CD36 blood group))
- CD68 (CD68 molecule)
- CDH11 (cadherin 11)
- COL6A3 (collagen type VI alpha 3 chain)
- EDN1 (endothelin 1)
- EFNA1 (ephrin A1)
- EWSR1 (EWS RNA binding protein 1)
- F2R (coagulation factor II thrombin receptor)
- FGFR1 (fibroblast growth factor receptor 1)
- FGFR2 (fibroblast growth factor receptor 2)
- FOS (Fos proto-oncogene, AP-1 transcription factor subunit)
- GJA1 (gap junction protein alpha 1)
- HIF1A (hypoxia inducible factor 1 subunit alpha)
- TNC (tenascin C)
- IDH1 (isocitrate dehydrogenase (NADP(+)) 1)
- IGF1 (insulin like growth factor 1)
- IGFBP4 (insulin like growth factor binding protein 4)
- IL17A (interleukin 17A)
- KRAS (KRas proto-oncogene, GTPase)
- MDM2 (MDM2 proto-oncogene)
- MET (MET proto-oncogene, receptor tyrosine kinase)
- MMP2 (matrix metallopeptidase 2)
- MRC1 (mannose receptor C-type 1)
- NF2 (NF2, moesin-ezrin-radixin like (MERLIN) tumor suppressor)
- NME1 (NME/NM23 nucleoside diphosphate kinase 1)
- PTHLH (parathyroid hormone like hormone)
- RAF1 (Raf-1 proto-oncogene, serine/threonine kinase)
- RPE65 (retinoid isomerohydrolase RPE65)
- S100A10 (S100 calcium binding protein A10)
- CCL2 (C-C motif chemokine ligand 2)
- SH3BP2 (SH3 domain binding protein 2)
- SRC (SRC proto-oncogene, non-receptor tyrosine kinase)
- TSC2 (TSC complex subunit 2)
- UVRAG (UV radiation resistance associated)
- VEGFA (vascular endothelial growth factor A)
- VIM (vimentin)
- WEE1 (WEE1 G2 checkpoint kinase)
- ADAM12 (ADAM metallopeptidase domain 12)
- FGF23 (fibroblast growth factor 23)
- TP63 (tumor protein p63)
- SQSTM1 (sequestosome 1)
- PIEZO1 (piezo type mechanosensitive ion channel component 1 (Er blood group))
- PDPN (podoplanin)
- CKAP4 (cytoskeleton associated protein 4)
- SATB2 (SATB homeobox 2)
- PDCD4 (programmed cell death 4)
- ANGPTL4 (angiopoietin like 4)
- ZNF687 (zinc finger protein 687)
- AZIN2 (antizyme inhibitor 2)
- IL34 (interleukin 34)
- H19 (H19 imprinted maternally expressed transcript)
- GADL1 (GAD like acidic amino acid decarboxylase 1)
- MIR125A (microRNA 125a)
- MIR126 (microRNA 126)
- MIR210 (microRNA 210)
- HRPT3 (Hyperparathyroidism 3)

UMLS: C0017525
